Disease: Aortic Valve Insufficiency
Species: Homo sapiens
Database: Comparative Toxicogenomics Database
Identifier: MESH:D001022

Marker or mechanism genes (11):
- TIMP1 (TIMP metallopeptidase inhibitor 1): PMID 21216836
- TGFB1 (transforming growth factor beta 1): PMID 21216836
- FSTL1 (follistatin like 1): PMID 21216836
- TGFB2 (transforming growth factor beta 2): PMID 21216836
- CCN2 (cellular communication network factor 2): PMID 21216836
- LOX (lysyl oxidase): PMID 21216836
- FN1 (fibronectin 1): PMID 21216836
- NPPB (natriuretic peptide B): PMID 21216836
- NPPA (natriuretic peptide A): PMID 21216836
- COL3A1 (collagen type III alpha 1 chain): PMID 21216836
- COL1A1 (collagen type I alpha 1 chain): PMID 21216836
